rostral division of OFCi (area 11)
Homo sapiens, Harmonizome dataset Allen Brain Atlas Prenatal Human Brain Tissue Gene Expression Profiles

Set type: tissue
Association: gene-tissue associations by differential expression of gene across tissues
Measurement: gene expression by microarray

High expression (1638):
DOC2GP, CD244, HHLA2, CST7, PLA2G4D, C9orf57, HSFY1, LOC100130285, VPS37B, ACSM2B, LOC729222, SPINDOC, PDZD4, LOC100286895, STK40, BCDIN3D, TBC1D2, C10orf55, CTNNBL1, CHAC1, POMP, SCGB2B2, ATP1A3, SUN3, LOC646999,
ST8SIA2, NDUFAF5, AKT1, ZNF669, BLOC1S4, ACACB, CYP2R1, LOC100133211, CHPF, C9orf78, RNF8, IVNS1ABP, ZNF562, LOC554206, MBOAT7, BAP1, LMO4, VIPAS39, LNX1, URM1, ARL8A, TRIM26, SOFU1, RRAS2, LINC01003,
ZNF358, TOX, NOL9, ACP2, ZNF341, KCNQ5, DUSP12, TFRC, POLR3E, GTF2B, DHX33, NOP9, PFDN2, CTC1, MAPK7, RABEPK, CLK2P1, LINC01530, SEMA7A, MTRR, VSTM2L, MIR100HG, CPA6, TMC4, HIVEP2,
SLC6A17, NEDD9, IPO13, CENPBD1P, KRT13, MIF4GD, MICAL3, TBP, INTS12, ZNF628, DCAF8, TLCD5, ISCU, WDR31, MRPS6, GDAP2, ADAMTSL5, LOC100132319, LDHC, NOLC1, TRA2A, SETMAR, ENOX1, LOC643923, TOP3A,
CMC2, CHMP4A, LINC00471, LINC00654, FOXD4, TRAF6, NGDN, LINC02908, HECTD4, SRR, MMAA, MAP10, SH3BP5L, ELMO1, NSFL1C, NR2F2-AS1, SUCLG1, SMS, ABI3, RTF2, DYNLRB1, PHOSPHO1, SDF2, VILL, NIPSNAP1,
LINC01102, TCERG1L, FOXK2, PMS2, DAP, BRSK1, PSMA5, GLRA2, PLA2G4F, GRID1, MIEN1, NT5C2, FERD3L, ELL, TSG101, ADCY8, ADPRM, SNW1, LOC100130987, C8A, MRPL49, CCDC12, UBE2QL1, MB21D2, MEGF11,
PDCD5, LOC100287590, ANKRD27, UBLCP1, ZMAT2, PMS2P3, KIAA0825, ITGA9, PKD1, FLJ45079, GNAZ, PRKAA2, KANSL3, GPSM1, TESK1, STK35, MSANTD3, BAIAP2L1, LINC00652, GLYATL3, CCR2, OTOR, COLGALT2, RNF40, ARPC5,
WDR70, VPS39, MAPKBP1, DCAF11, ADAT2, SNUPN, ZNF513, ADGRL3, CNIH3, SLC23A2, GSDMB, RAD51D, PIP4K2B, DNAJC11, SUGT1P1, GOLGA5, PHKG2, POLR1D, PPP4R3A, RDH11, SIRT7, LRRC27, GFOD3P, MRPL44, ZNF786,
RCAN1, CHFR, KCTD18, LOC145783, EXOC6B, QNG1, DNAJB5, LRRC61, GTF2H4, RIPPLY2, DPF3, RPL3, ZMYND19, GEMIN8, FZD4, STMN1, PRSS23, CPNE8, BTN3A1, MRPL24, USP20, MRTO4, RABGEF1, ABHD18, HSPA9,
LINC00526, APOOL, ARHGDIA, RARS1, EAPP, ALKBH7, XPO5, CHMP2A, EIF2B1, TOMM40L, MON1A, TBC1D22A, CLTA, ZFYVE19, CLEC4A, LOC391722, CLASRP, FRG1, RAB40C, PTX3, TYW2, TRMT61B, COQ3, EEF1B2, PSMD13,
CNKSR3, KLK6, LYSMD2, MOB2, EOLA1, LOC728743, RNF113A, MTIF2, FAF1, CNOT4, HECW1, FHL2, SLC10A5, URGCP, YPEL4, AKR1C3, R3HCC1L, ZNF454, GALE, SKP1, MGC16142, ARPC3, ZSCAN16, SRRD, BORCS6,
ACTR3B, DPYSL2, BUD23, USP11, RNF14, PID1, GPD1L, MED18, SLX4, ZNF747, OPRD1, SRM, ZNF767P, SDHAF2, FLJ16124, EIF3B, SLC45A4, FRMD5, PPP1R2, IGFL2, MAPKAPK5-AS1, EXT2, HARS2, RAE1, ZNF528,
MPC2, ZSCAN32, GPN3, GPHRB, RBBP5, SCAMP3, ANAPC15, SH3YL1, RNF175, OR52N5, CHST10, ADCK5, KRTAP3-2, CLDN17, PART1, AKR1C1, HPF1, VPS45, UIMC1, TOP2B, BRK1, AMZ2, H1-6, STAG3L2, EXOC7,
CNKSR1, PTPN20, TMC2, GPS2, ADCYAP1R1, ATAD3B, NGRN, NSUN2, NAA40, PCDHA13, RGMA, SLC1A1, ZNF428, NSMAF, FLJ13224, FAM32A, LOC100128416, USP38, PSMB7, NTMT1, MAN2B2, NFKBIL1, ABHD2, MAGEB3, EIF4A1,
CSRP1, RXYLT1, INTS4, LOC284912, NSUN5P2, PRKRIP1, PPIA, DBR1, OR5D16, ZNF23, PPP1R9B, KRT31, SYNDIG1, IFT52, DCAF6, WDR20, TOMM40, ATRIP, CSNK1G1, CACNG7, TMEM62, POP4, POLB, GPAT4, TRIM36,
IRS2, SEMA6C, HEBP2, TKTL2, TAF11, ACAD8, PABIR1, NAA60, SCYL1, SNX25, ZBTB11-AS1, MROH2A, GLOD4, PRXL2A, LUC7L, RUNDC3A, VMA22, ADAM22, DTX3, ABR, LINC02210, RBM5, CDPF1, CXorf38, LEAP2,
ARPC2, DUOXA1, TBC1D30, MAP2K5, JMJD7-PLA2G4B, TRIAP1, ANKRD13D, PAOX, KCNC2, FAM161B, ZNF235, COPS5, PTX4, FLYWCH1, GMPPB, SLC4A1AP, MAMLD1, UFD1, SLC25A27, ASB8, ABCC5, CCDC90B, PHF7, METTL2A, MKRN1,
MRRF, GRTP1, CRYBB2P1, SEMA4A, GART, ACTR3BP2, POLR1E, RAB28, IL1RAPL2, FAT2, SUPT3H, ATXN10, REG4, SLC16A13, SGSM3, SPDYE2B, TATDN3, STK32B, FSCN3, PLEKHG2, CDK19, EID2, HSPBAP1, CNKSR2, LASP1,
KCNV1, OR7G2, PDXDC1, MED10, PPP1R7, TCEAL2, OR7E91P, ZNF282, PREB, NCOA4, DGUOK, RAB11A, B3GNT2, CYP17A1, AKAP8L, SNAPC3, HUNK, ANKRD17, MAPKAPK5, UXS1, SLC25A19, GAL3ST2, NUDT10, COPS3, BRICD5,
LINC00997, AKAP5, ZRSR2, WHR1, SNAP25, GCKR, ODC1, BCL9, HNRNPH1, CSNK1A1P1, MRPS26, MRM1, NXPE3, HSD17B7, TIGD5, FH, ARFGEF1, EMC8, G6PC3, LARGE1, ST7-AS1, BCAS4, APOBEC2, WFDC21P, ZNF684,
TTLL1, NARF, ZCCHC2, NRBP2, CDC123, GTF2E2, DYM, CAPN7, NRAP, PRPSAP1, ATP5PB, CAPN5, MGAT4B, MCHR2, KCNJ6, KCTD11, ARRDC1-AS1, TIRAP, ZNF582, CHST12, FNIP2, ASXL1, KRT27, TKFC, LOC389705,
PAQR7, CIBAR1, HTATSF1, MPV17, NDUFA10, ELMOD1, MPHOSPH10, GYS1, SH2D4B, FLJ23867, UBAC2, KDM6B, ZNF552, PSMC1P9, SLC5A8, SIRAL1, SEBOX, PGC, PPP2R2D, LIG3, RBL2, CNOT8, PPAN-P2RY11, TCEAL4, PGS1,
KRT34, PCDHGB4, PSMC3, ARMCX1, XKR7, FRA10AC1, GALNT2, MYT1L, PAFAH1B3, STKLD1, TRAPPC3, B4GALT7, TEKT4P2, MARK3, QDPR, RBM48, MPP3, TRIM69, DBNDD1, GTF2A2, SLC38A7, CDC37L1, RAB17, PDHA1, PIGQ,
NIPA2, EARS2, TRIP4, TIGD2, SLC13A2, GFOD2, CDK7, TSC22D1, MOGAT1, DAXX, CLK2, RAB40AL, PRKG2, GOLGA7B, MED19, FREY1, SPIRE2, MFN2, ZNHIT3, DOP1B, RTF1, DDX19B, CATSPER2, TOP3B, LOC100147773,
GARS1, DHX29, AGTPBP1, RMND5B, ZNF135, SCAI, ARFIP2, FUNDC2, LDHAL6A, OR1A1, RNPEP, MARS1, TCEA2, PRG3, ZNF663P, TRMT2B, ZNF146, KLF17P1, SLBP, CPOX, CSNK1E, CAPRIN1, LYRM1, SLC5A12, RNASEH1,
TM2D2, CHCHD1, OBSCN-AS1, MYH3, MLH3, DDX23, ZSWIM7, RPL5, FAM120AOS, INPP5E, CCDC71L, ZNF483, CD99L2, UBE2Q1, ANO10, ANKZF1, ADAMTS14, BOD1, EEF1A1, SAP30BP, A4GNT, KDM2A, COMMD1, LOC285074, MTFR1L,
PTDSS2, IL15, MAGEC3, XTBD1, IDH3B, TMEFF1, RPL7L1, EIF2B4, HSD17B7P2, PRKDC, ATP5PO, TAF5, RNASEK, LOC100132249, HSPA12A, LOC729317, ATG2A, RECQL5, JTB, TRAPPC4, ZNRF4, DCAF1, GPN1, ZNF738, PDCD2L,
PSMD7, VPS26B, GPR135, OR2W5, GNLY, ELOVL5, SNAP47, ATMIN, SARS1, NCOA6, RPL27, MALSU1, TCP1, MTMR3, OBI1, NPY6RP, PSMC5, CCDC124, CAMK1G, CCDC144NL, RNF25, SPDYC, SPCS1, ARFGEF3, SMARCA4,
MED13L, ANP32D, SANBR, PFDN1, TAF1C, OCRL, ZNF791, IWS1, RNF34, S100Z, ZDHHC13, DHX30, CIRBP-AS1, PRRC2B, EPS15, ACP7, GRIN2C, NHP2, CACNB1, FATE1, HSDL1, CREB3, YJU2, ARPC3P3, ST7,
KRT7, TRNAU1AP, DDX25, HPS3, DUSP4, COQ4, DCTN2, CSRP2, TBCB, NAA80, SELENOS, ATP6V1D, TAFAZZIN, MPV17L2, BCL9L, PAPSS1, ME3, CALML5, MRPL16, FSTL5, BOD1L2, ENOPH1, POMZP3, COLGALT1, FAM226A,
CFAP263, PES1, BORCS5, L3MBTL4, AP4B1, FOXD4L3, KRT33B, NDUFAF6, EHF, ME2, DHRS1, CA5B, ELOA, TRAFD1, ARMH1, FN3K, LRRTM1, EIF4A1P4, PHF12, RTN1, LDHB, PCIF1, ATP5F1A, ZNF263, C1orf50,
CLMP, LOC400756, ZNF711, IARS1, PICALM, KCNC3, SEC13, EHMT1, SLC6A5, VDAC3, TNK2, ZNF823, EML5, SHTN1, NCOA5, HDX, VMA12, ALAS1, CHST11, SART1, LOC100131510, PCDHGB1, LIMCH1, ZBTB17, PFKFB1,
SUMO1P1, ST3GAL4, ETFBKMT, ZNF792, AIMP2, DRP2, SURF6, YBX3, COLEC10, CNDP2, RUVBL1, HPSE2, GABPB2, AK9, ZFTRAF1, WNK2, RTP2, NDP, GNL1, CDH6, MACROD2, SBDS, HSP90AA1, SLC29A4P1, CCAR2,
MIP, ZXDB, REEP1, TRAPPC14, NDUFAB1, RILPL1, COPB2, CHPT1, MTIF3, VEZT, TALDO1, NEURL2, APEH, ZNF585B, ZFYVE27, SPRYD4, VLDLR, NHSL1, FBXL6, RPRM, PGK1, TTC1, C2CD2L, EIF2S2, GTPBP4,
PYROXD1, ZGLP1, PSMD14, PRPSAP2, NOP16, ERCC2, ZBTB5, PFN4, ELAC1, CCDC57, TMLHE, SF3B2, GTF2F1, PAK1, MRFAP1L1, ZNF682, WDR4, XIRP1, ELOC, HECTD3, FBXL2, TK2, PABPN1, LOC400590, YARS2,
CDK5RAP1, CERS5, PPP1R14B, SLC35E1, CELF3, RSBN1, CENPB, FAM106A, CHSY3, GRK6, LOC729164, B3GALT1, NFX1, CDC16, PML, SNRPA1, JAKMIP1, TBR1, MYOM2, PPA2, SEC61A2, ZNF250, YTHDF1, NAIP, BRF2,
SULF2, BEND5, TNIK, CPLANE2, TTL, STX7, ESYT2, ASB1, MATN1, RSAD2, BRAP, MTX1, SDHAF1, MINPP1, RMND1, ZNF48, EIF4B, SRP14, NDEL1, FBXL8, PTPN18, METTL2B, SLC66A1, CDK9, LOC339352,
PRPF31, POLG2, ELMOD3, FAM171A1, KIF3B, NOP2, AP1B1, SPRR2D, VPS4A, SLC35F2, KRT79, LOC145837, BBS9, ZSWIM6, WDR74, GUSBP1, LSMEM1, OTOA, MYL12B, LEPROTL1, PLEKHO1, SMOX, TOX3, DUS4L, SETDB1,
EIF4A1P6, IAPP, KARS1, ZNF701, GATC, FAM25A, C18ORF21, C17orf58, RHEB, EFNA2, FLT4, NUDT3, TSEN54, PQBP1, GPR137, LRRC8D, NDUFV2, MRPS23, ZNF70, WDR48, DRAXIN, FAM50A, EHBP1, RDH13, TP53BP2,
SLC25A15, SLC61A1, GFM1, ZNF229, LOC100129616, LINC01599, GPM6A, CLDN14, COTL1, TERF2, MRPL18, RFPL3S, THOC7, LIPJ, ENDOG, RAB1A, GTF3C6, PITHD1, B3GAT1, RRN3, CUEDC2, GLRX, ZC3H15, PPP1R12C, INTS11,
CXXC4, DPYSL4, ABCA7, DENND6A, SLC25A3, CCNT2, STARD3, ACTR1A, RAG1, GDAP1L1, WDR82, ZNF326, COPE, MED8, UBQLN4, OR9G4, IGFBP2, SDHAP1, CC2D2B, LENG1, OCIAD2, GOSR2, NEDD8, CYB5R5, PCDHB10,
ADCY6, HINFP, ARL3, CEP78, BLOC1S3, KIRREL3-AS3, LOC100288860, SDHCP2, ELL2, NQO2, EIF2AK3, ERCC3, DCTN3, MRPS18A, ARF5, SLC25A26, ILKAP, COMMD3, FAM78B, NCF1, MGC2889, HIPK3, ASH2L, IPCEF1, ODF1,
LINC01098, BPHL, APBA2, FITM2, BEGAIN, LDB2, ZNF7, CDKL4, PLEKHG7, CBX3P2, NATD1, ARSK, AMER2, ARFGAP3, LOC644852, CAMSAP3, DDX49, TSFM, KRTAP5-11, PSMA1, KLHL23, GAS6, LOC400750, DYNLT1, PSMG3,
DNAJC2, SCARB2, SIAH3, AP1AR, WDR86-AS1, SF3B5, KATNIP, LOC388849, FLJ30679, PXMP4, ACOX3, NRL, ZUP1, SAR1B, MANBA, PHACTR4, LNX2, HCN3, OTOP2, CCT7, OR10G7, UBE3D, PTPRJ, RERE, TOMM34,
MTHFD1L, KTI12, MTOR, ABCB9, CTNNA3, OR9Q1, ZPR1, CSN3, ALB, MICU1, LRFN2, ABCD1, LOC646517, KRT33A, ELAVL3, TSSC4, PITRM1, LOC100133920, RBM6, SGPL1, POLR3C, WDR46, ENO4, IMP4, PRCC,
HECW2, THOC1, CNOT10, RPP30, LOC100132005, PCGF2, RPL14, LOC647030, TUBGCP4, ZFP69, CEP41, RNF145, RORC, ROGDI, CWC25, MTMR4, TUBB3, BRME1, LOC100131532, KPTN, NDFIP1, GADL1, BRSK2, SLC25A4, RABL2B,
THRB, KIF2A, RABIF, SCO1, NAE1, RFLNA, SMIM13, ZNF473, VCP, NTAQ1, CFDP1, ANKRD54, KRTAP4-5, KRT25, SRF, MSH3, WASHC3, PWP1, LOC644563, NPLOC4, IMP3, CYBC1, PFDN6, ADAM30, TPRN,
SEC61G, PDE1C, LOC284242, PCDHB4, RNF5, UTP4, PSMA2, LIN54, NFRKB, NAP1L4, DDX41, CRMP1, FYRD1, ACTL6B, LOC401805, ATG12, PIGY, FAM220A, TEX12, TET3, DHX57, GNG2, MARCKSL1, SRMS, LTAP1,
RNF152, LOC126170, PRRC2A, NUDT6, UNC45B, DSTNP3, PCDHB14, EHD1, SEPTIN5, TAS2R9, ALDH5A1, JCHAIN, VARS1, ILF3-DT, ANGEL1, PSMD6, RGP1, JPT1, OR52B6, LSG1, LCOR, UCHL1, ARID4A, FADS6, ALKBH4,
SOD2, CCDC71, CEP170P1, CROCC, TCP10L, OS9, RBM4, CMTM2, HMBS, DIP2C, NDUFS2, TMOD3, TDRD6, NDUFS7, ZSWIM8, CTNND2, FXR2, LOC344382, AIFM1, ZDHHC5, SARM1, RPL6, AMIGO3, CERCAM, TIMM17A,
TRPC4AP, PURG, H2BW2, ABHD17C, JAGN1, UCHL5, PSMC1P4, TYRO3, BUD31, PKLR, MLYCD, SLC22A13, OR1D2, IKBKG, AKR7A2P1, LOC148413, NRIP2, PUM3, LSM10, NNT, MORN3, NSUN5P1, STMP1, ITPA, ZNF622,
ACADS, RMC1, CSTPP1, CDC34, KDM1A, FMC1, DDX56, ATXN7, NIT1, ABCF1, FBXO38, ZC3H12A, TLK2, SNRPF, KDM2B, IREB2, DND1P1, ZNF695, TTF1, PRCD, TRMT10B, DMAP1, PDE3A, FBXW2, COMMD7,
KRABD2, TMEM184A, NUDC, TKT, SUMO1, DIABLO, PGBD2, CTTN, VDAC2, SLFNL1, PPP1R14C, TRIT1, SUPV3L1, TIPRL, VCF1, STAMBP, FAM171A2, LOC254028, TMEM127, GLI4, TIMM44, PMS2P9, GFPT1, NSG2, MCU,
EXTL3, TBX22, HEXD, ANKRD44, GALNT8, C6orf136, CNOT3, MPL, TECTB, SNIP1, NIM1K, RP9, SCNN1G, PCGF3, PCDH10, PELO, LAMTOR1, TAOK3, MPZL1, FTSJ1, KRTAP10-1, VAC14, LYG2, CCDC9, KDM5D,
CTU1, LRFN3, ZSCAN30, RND3, DBNL, AMOTL1, TUBGCP2, SVBP, UBXN2A, RPS6KC1, PTPRN2, IFT27, STRIP1, SNF8, ADAM23, USF2, ZNF383, PTP4A1, TSPAN13, UBR4, UBA3, TEX14, SMCO2, FOXRED2, ABCC1,
FAM221A, NCF1C, PITPNM1, PJVK, LCMT1, CIAO2B, ARL9, NCOR1P1, TMIGD2, NUBP2, KYAT3, NAV3, APLP1, ATP5F1C, ATP5MC1, PPHLN1, RNF24, PPP1R18, HIKESHI, PMS2P10, SBNO2, ZNF137P, IFT70B, FBXO21, ZNF611,
OAZ2, HNRNPAB, HEMK1, TTC19, CSPG4P2Y, MED6, FKBP1A, ACD, ZNF71, CYLC1, TTLL11, SPRR2E, POLR2G, CLRN1, TFDP1, DHX38, PSMD4, TMEM203, C4orf33, KLHL9, ACSM2A, EIF4H, GABRA4, RGPD1, PI4KA,
THAP8, EIF1B, DYNC2LI1, NCBP2AS2, HMGN4, EIF4ENIF1, ACAP3, TMEM145, IK, CEP68, TARS2, PAIP1, TNFRSF21, TBC1D20, ZNF506, RBM34, MAN2C1, CFAP20, NECAP1, AKR1B1, SNX29P2, C2orf76, STX19, NOAZFP, CCL27,
FAM228B, TMEM81, PLA2G2E, MBTD1, MIPEP, ACSL1, EBNA1BP2, S100A3, PPP1R2B, KLF4, MLLT11, PDE6D, HGSNAT, KDM5C, ABHD6, ADAM11, FRMD4B, MDH2, BNIPL, BABAM1, C1QBP, MTERF2, LINC-PINT, STAU1, MRPL39,
GON4L, DPH7, UBE2L6, VIRMA, CACFD1, SLC6A10P, NADK, LINC01249, CRYZL1, RUSC2, BZW1, TIMM8A, PIP4K2A, SLC17A3, SNAPC4, ZNF440, SH3GL1, EIF2B5, PSMB4, WDR53, MOK, LRRC47, SERP2, FBXO4, SCAMP5,
TUBB2B, CYTH2, PRORSD1P, POTEI, ZMYM3, REPS1, ATP6V1E1, TBC1D10A, FEZ1, LDB1, ZNRF1, SETD4, TMEM192, SH3BP2, AHSA1, FTO, ADCY2, DIRAS1, TRIM16L, FIBP, MTCH2, PLPPR2, LOC90784, TP63, ZNF606,
LRRC37A4P, CA8, TSPAN17, KHDRBS3, CHUK, PACS1, ZNF629, THAP7, OGG1, LAGE3, LOC100129831, PEMT, GTF3C5, LRP5L, NAP1L6P, LOC388955, ATP5MJ, ARPIN, DNAJC7, LOC100289230, LOC100128398, MTFR1, ANAPC7, INTS10, UTP18,
SPDYE2, TAF6L, LIM2, AMZ2P1, CIBAR1P2, HEXA-AS1, DYNLL1, CCDC51, ANXA9, C15orf40, PPP2R1A, ATP6V1B2, UBAP2L, ARMCX6, LOC100128816, KLHDC4, YTHDF2, STK24, SPRR2A, ZER1, UTP14A, SLURP1, NSMCE3, C12orf43, MRPL10,
SLC25A5, EPHB2, CDK5RAP3, ACTR10, MAGEH1, CAP1, LINC00242, CCSAP, CHCHD6, CTAGE10P, DHDDS, MMADHC, PRR13P3, ZZZ3, RNH1, JMJD4, GAK, ZNF335, LINC01590, SLC19A2, CEBPG, RRAGD, USP32P1, UBL4A, SYTL3,
DAB1, SFXN4, PRR13, RRP7A, GDI2, TMUB2, RNF115, ACAD10, TMEM135, RNF138, PSMB3, EPS15L1, BRCC3, OR4F3, APBB3, TMEM183A, RAB40B, PKIG, GPKOW, GTPBP1, PSMA7, LOC253842, CARS2, PKD1P1, MACO1,
NIP7, KRT10, AFG3L2, GCAT, SERTAD2, TSHR, PFKFB4, PRPF3, LNP1, VPS33B, CBR4, USP10, KLHL20
